Relations of Homo sapiens GLYATL3 in curated interaction databases, through Pathway Commons

GLYATL3 interacts with PPP4C (IntAct/BioGRID) [PMID 19156129].